TSHR (Homo sapiens): relations recorded in MSigDB transcription factor motif sets

TSHR has its expression controlled by FOXO4; MAZ; TCF3; TP53.